virulence: decreased (fluconazole)
Candida albicans SC5314, Candida Genome Database phenotype annotations

Parent terms: is a virulence: decreased

Genes whose perturbation gives this phenotype (1):
- NDU1: null, homozygous diploid, classical genetics PMID:33720927
